# Postaxial Polydactyly, Type A7

Organism: Rattus norvegicus
Source: Rat Genome Database disease ontology annotations
Evidence codes: ISO sequence orthology

Postaxial polydactyly restricted to the feet, with well-developed nails present on the extra digits and attachment of both the fifth and sixth toes to a broad 2-headed fifth metatarsal. (OMIM)

Genes annotated directly (1):
- Iqce (IQ motif containing E): ISO from OMIM; ISO from ClinVar PMID:25741868

Identifier: DOID:9009200
Synonyms: IQCE-RELATED CONDITION; PAPA7
Parent terms: is a Postaxial Polydactyly
